GO term: prostaglandin-D synthase activity
Species: Bos taurus
Database: Gene Ontology annotations
Description: Catalysis of the reaction: prostaglandin H(2) = prostaglandin D(2).
Identifier: GO:0004667
Parent terms: is a intramolecular oxidoreductase activity
Aspect: molecular function
Evidence codes: EXP inferred from experiment; IEA electronic annotation; ISS sequence or structural similarity

Genes annotated directly (2):
- HPGDS (hematopoietic prostaglandin D synthase): enables, IEA
- PTGDS (prostaglandin D2 synthase): enables, EXP PMID:9510973; IEA; ISS
